CCDC125 (Homo sapiens): relations recorded in MSigDB transcription factor motif sets

CCDC125 has its expression controlled by TAL1; TCF3.